CTD Gene-Chemical Interactions
Organism: Homo sapiens
Source: Harmonizome
Chemical-gene interactions curated from literature

## indenestrol
Genes: ESR1, ESR2

## genipin
An iridoid monoterpenoid that has formula C11H14O5. (Chemical Entities of Biological Interest Ontology, CHEBI_5298)
Genes: CASP3, HMOX1, IL1B, NQO1, TNF

## PD 142893
Genes: EDN1, NPY

## R 59949
Genes: AGT, AKT1, HIF1A

## AQ4N
Genes: CYP2B6

## Phorate
An organothiophosphate insecticide that has formula C7H17O2PS3. (Chemical Entities of Biological Interest Ontology, CHEBI_38764)
Genes: CASP3, CASP9, CAT, TP53

## astressin B
Genes: CARTPT, CGB3, CRH, CRHR2, POMC, UCN

## ispronicline
Genes: CHRNA4, CHRNB2

## BN 50730
Genes: FCER1G, PTAFR

## bucindolol
Genes: ADRB1

## zopiclone
Genes: CYP2C8

## ponceau 4R
Genes: CHRNA4, CHRNB2, GRIN2A

## acetamide
A member of the acetamides that has formula C2H5NO. (Chemical Entities of Biological Interest Ontology, CHEBI_27856)
Genes: SLC14A1

## Naphthols
Any hydroxynaphthalene derivative that has a single hydroxy substituent. (Chemical Entities of Biological Interest Ontology, CHEBI_25392)
Genes: AR

## Methoxydimethyltryptamines
Genes: HTR7

## betanin
A betalain that has formula C24H26N2O13. (Chemical Entities of Biological Interest Ontology, CHEBI_3080)
Genes: CAT

## pramiconazole
Genes: CYP24A1, CYP3A4

## 1-acetonaphthone
Genes: AR

## sulfoxaflor
Genes: CHRNA1, CHRNB1, CHRND, CHRNG, NR1I2, NR1I3

## denbufylline
Genes: TNF

## tamarixetin
A monomethoxyflavone that is quercetin methylated at position O-4'. Isolated from Cyperus teneriffae. (Chemical Entities of Biological Interest Ontology, CHEBI_67492)
Genes: AHR

## 3-chlorophenol
A monochlorophenol carrying the chloro substituent at position 3. (Chemical Entities of Biological Interest Ontology, CHEBI_38855)
Genes: AR

## nitroaniline
A substituted aniline that carries one or more nitro groups. (Chemical Entities of Biological Interest Ontology, CHEBI_25550)
Genes: CYP1A1, CYP1A2

## 1-hydroxyvitamin D5
Genes: CTNNB1, PPARD, VDR

## phloxine
Genes: ABCB1, CYP19A1, CYP3A4, UGT1A6

## CVT-10216
Genes: ALDH2

## lorcaserin
Genes: UGT1A6, UGT1A9, UGT2B15, UGT2B17, UGT2B7

## 5-chlorouracil
An organochlorine compound consisting of uracil having an chloro substituent at the 5-position. (Chemical Entities of Biological Interest Ontology, CHEBI_60762)
Genes: POLB, SMUG1

## 6-hydroxyquinoline
Genes: UGT2B15

## 2-methylanthracene
Genes: AHR

